Organism: Homo sapiens
Source: LncTarD

Negatively regulated targets (1):
- H19 (H19 imprinted maternally expressed transcript): Colorectal cancer, sponge, cell proliferation(+); PMID 28164117

Regulator (lncRNA or gene): miR-200a-3p
